Transcription factor: Utf1 (undifferentiated embryonic cell transcription factor 1)
Organism: Mus musculus
Source: TFLink, small- and large-scale evidence (part 4 of 4)

Targets, continued:
Serpinb6c, Serpinb6d, Serpinb8, Serpinc1, Serpine1, Serpine2, Serpinf1, Serpinh1, Serpini1, Sertad1, Sertad2, Sertad4, Sertm1, Sesn1, Sesn2, Sesn3, Sestd1, Set, Setbp1, Setd1a, Setd1b, Setd2, Setd3, Setd6, Setdb2,
Setx, Sez6, Sez6l, Sez6l2, Sf1, Sf3a1, Sf3a2, Sf3a3, Sf3b1, Sf3b3, Sf3b4, Sf3b6, Sfi1, Sfmbt1, Sfmbt2, Sfn, Sfpq, Sfrp1, Sfrp2, Sfrp4, Sfrp5, Sfswap, Sft2d1, Sft2d2, Sftpc,
Sfxn1, Sfxn2, Sfxn3, Sfxn4, Sfxn5, Sgcb, Sgcd, Sgcg, Sgf29, Sgip1, Sgk1, Sgk2, Sgk3, Sgms1, Sgms2, Sgo1, Sgo2, Sgo2b, Sgpl1, Sgpp2, Sgsh, Sgsm1, Sgsm2, Sgsm3, Sgta,
Sgtb, Sh2b1, Sh2b2, Sh2b3, Sh2d3c, Sh2d4b, Sh2d5, Sh2d6, Sh2d7, Sh3bgrl, Sh3bgrl2, Sh3bgrl3, Sh3bp1, Sh3bp2, Sh3bp5, Sh3bp5l, Sh3d19, Sh3gl2, Sh3gl3, Sh3glb1, Sh3kbp1, Sh3pxd2a, Sh3pxd2b, Sh3rf1, Sh3rf2,
Sh3rf3, Sh3tc1, Sh3yl1, Shank1, Shank2, Shank3, Sharpin, Shb, Shbg, Shc1, Shc2, Shc3, Shc4, Shcbp1, Shd, She, Shf, Shfl, Shisa2, Shisa3, Shisa4, Shisa5, Shisa6, Shisa7, Shisa9,
Shisal1, Shisal2a, Shisal2b, Shkbp1, Shld1, Shld2, Shmt1, Shoc2, Shox2, Shprh, Shroom1, Shroom2, Shroom3, Siah1a, Siah1b, Sidt1, Sidt2, Sigirr, Siglec5, Siglecl2, Sigmar1, Sik2, Sik3, Sike1, Sil1,
Sim1, Sim2, Simc1, Sin3b, Sinhcaf, Sipa1l1, Sipa1l3, Sir2l1, Siral2, Sirpa, Sirt1, Sirt2, Sirt3, Sirt4, Sirt6, Six1, Six2, Six4, Six5, Six6, Ska3, Skap2, Ski, Skic3, Skic8,
Skil, Skor1, Skor2, Skp1, Skp2, Sla, Sla2, Slain1, Slain2, Slbp, Slc10a3, Slc10a6, Slc10a7, Slc11a1, Slc11a2, Slc12a2, Slc12a3, Slc12a5, Slc12a6, Slc12a7, Slc12a8, Slc12a9, Slc13a2, Slc13a3, Slc13a4,
Slc13a5, Slc14a1, Slc14a2, Slc15a1, Slc15a4, Slc16a10, Slc16a12, Slc16a14, Slc16a3, Slc16a5, Slc16a6, Slc16a9, Slc17a3, Slc17a5, Slc17a6, Slc17a8, Slc17a9, Slc18a3, Slc18b1, Slc19a1, Slc19a2, Slc1a1, Slc1a2, Slc1a3, Slc1a4,
Slc1a5, Slc1a6, Slc1a7, Slc20a1, Slc20a2, Slc22a12, Slc22a14, Slc22a15, Slc22a16, Slc22a17, Slc22a21, Slc22a23, Slc22a3, Slc22a4, Slc22a5, Slc22a8, Slc23a2, Slc23a4, Slc24a2, Slc24a3, Slc24a4, Slc24a5, Slc25a10, Slc25a12, Slc25a13,
Slc25a14, Slc25a15, Slc25a16, Slc25a17, Slc25a19, Slc25a20, Slc25a22, Slc25a23, Slc25a25, Slc25a26, Slc25a27, Slc25a28, Slc25a29, Slc25a3, Slc25a31, Slc25a34, Slc25a38, Slc25a39, Slc25a4, Slc25a43, Slc25a44, Slc25a46, Slc25a48, Slc25a51, Slc25a53,
Slc25a54, Slc26a11, Slc26a2, Slc26a5, Slc26a6, Slc27a2, Slc27a3, Slc27a4, Slc27a6, Slc28a1, Slc28a3, Slc29a1, Slc29a2, Slc29a3, Slc29a4, Slc2a1, Slc2a10, Slc2a13, Slc2a2, Slc2a3, Slc2a6, Slc2a8, Slc2a9, Slc30a1, Slc30a10,
Slc30a2, Slc30a3, Slc30a5, Slc30a6, Slc30a7, Slc30a8, Slc30a9, Slc31a1, Slc31a2, Slc32a1, Slc33a1, Slc33a2, Slc34a2, Slc35a1, Slc35a3, Slc35a4, Slc35a5, Slc35b1, Slc35b2, Slc35b3, Slc35b4, Slc35c1, Slc35d1, Slc35d2, Slc35e1,
Slc35e2, Slc35e3, Slc35e4, Slc35f1, Slc35f2, Slc35f3, Slc35f5, Slc35f6, Slc35g1, Slc35g2, Slc35h1, Slc36a1, Slc36a4, Slc37a1, Slc37a2, Slc37a3, Slc37a4, Slc38a1, Slc38a10, Slc38a11, Slc38a12, Slc38a2, Slc38a3, Slc38a6, Slc38a7,
Slc38a8, Slc39a1, Slc39a11, Slc39a13, Slc39a14, Slc39a3, Slc39a4, Slc39a5, Slc39a8, Slc39a9, Slc40a1, Slc41a1, Slc41a2, Slc41a3, Slc43a1, Slc43a2, Slc43a3, Slc44a1, Slc44a2, Slc44a3, Slc44a5, Slc45a3, Slc45a4, Slc46a1, Slc46a3,
Slc47a1, Slc47a2, Slc49a3, Slc49a4, Slc4a1, Slc4a1ap, Slc4a2, Slc4a3, Slc4a4, Slc4a5, Slc4a8, Slc50a1, Slc52a2, Slc52a3, Slc5a1, Slc5a11, Slc5a6, Slc60a1, Slc60a2a, Slc60a2b, Slc60a2c, Slc66a1, Slc66a2, Slc66a3, Slc67a1,
Slc67a2, Slc68a1, Slc68a2, Slc6a11, Slc6a12, Slc6a13, Slc6a14, Slc6a15, Slc6a16, Slc6a17, Slc6a19, Slc6a2, Slc6a20a, Slc6a20b, Slc6a21, Slc6a3, Slc6a4, Slc6a6, Slc6a9, Slc72a1, Slc75a1, Slc7a1, Slc7a10, Slc7a11, Slc7a15,
Slc7a2, Slc7a3, Slc7a4, Slc7a5, Slc7a6, Slc7a6os, Slc7a7, Slc7a8, Slc7a9, Slc8a3, Slc8b1, Slc9a1, Slc9a2, Slc9a3, Slc9a5, Slc9a7, Slc9a8, Slc9a9, Slc9b1, Slc9c1, Slc9d1, Slco2a1, Slco3a1, Slco4a1, Slco4c1,
Slco5a1, Slf1, Slf2, Slfn4, Slfn5, Slfn8, Slfn9, Slirp, Slit1, Slit2, Slit3, Slitrk2, Slitrk3, Slitrk4, Slitrk5, Slk, Slmap, Slpi, Sltm, Slx1b, Slx4, Slx4ip, Slx9, Smad1, Smad2,
Smad3, Smad4, Smad5, Smad6, Smad7, Smad9, Smagp, Smap2, Smarca1, Smarca4, Smarcad1, Smarcb1, Smarcc1, Smarcc2, Smarcd1, Smarcd2, Smarcd3, Smarce1, Smc1a, Smc2, Smc5, Smc6, Smchd1, Smco4, Smcr8,
Smdt1, Smg1, Smg5, Smg6, Smg7, Smg9, Smim1, Smim10l1, Smim12, Smim13, Smim14, Smim17, Smim19, Smim22, Smim24, Smim26, Smim33, Smim35, Smim41, Smim5, Smim8, Smlr1, Smo, Smoc1, Smoc2,
Smok2a, Smox, Smpd1, Smpd2, Smpd3, Smpd4, Smpd5, Smpdl3b, Sms, Smtn, Smtnl1, Smtnl2, Smu1, Smurf1, Smurf2, Smyd4, Smyd5, Snai1, Snai2, Snai3, Snap23, Snap29, Snap47, Snap91, Snapc1,
Snapc2, Snapc3, Snapc4, Snapc5, Snapin, Snca, Sncaip, Sncb, Sncg, Snd1, Sned1, Snf8, Snhg11, Snhg16, Snip1, Snorc, Snph, Snrk, Snrnp25, Snrnp27, Snrnp35, Snrnp40, Snrnp70, Snrpa, Snrpa1,
Snrpb2, Snrpd1, Snrpd2, Snrpd3, Snrpe, Snrpf, Snrpg, Snrpn, Sntb1, Sntb2, Sntg1, Sntg2, Snu13, Snupn, Snurf, Snx1, Snx10, Snx11, Snx12, Snx13, Snx14, Snx15, Snx16, Snx17, Snx18,
Snx19, Snx2, Snx21, Snx22, Snx24, Snx25, Snx29, Snx30, Snx31, Snx33, Snx4, Snx5, Snx6, Snx7, Snx8, Snx9, Soat1, Soat2, Sobp, Socs1, Socs2, Socs4, Socs6, Socs7, Sod1,
Sod2, Sohlh2, Son, Sorbs1, Sorbs2, Sorbs3, Sorcs1, Sorcs2, Sord, Sorl1, Sort1, Sos1, Sos2, Sostdc1, Sowaha, Sowahc, Sox1, Sox11, Sox12, Sox14, Sox15, Sox17, Sox18, Sox21, Sox30,
Sox6, Sox7, Sp1, Sp100, Sp2, Sp3, Sp6, Sp7, Sp9, Spaar, Spaca1, Spaca3, Spaca7, Spaca7b, Spaca9, Spag1, Spag16, Spag17, Spag4, Spag5, Spag6, Spag8, Spag9, Sparc, Spart,
Spast, Spata1, Spata13, Spata16, Spata17, Spata18, Spata19, Spata2, Spata20, Spata24, Spata25, Spata2l, Spata3, Spata31d1e, Spata32, Spata4, Spata6, Spata6l, Spata7, Spats1, Spats2, Spats2l, Spc25, Spcs1, Spcs2,
Spcs3, Spdl1, Spdye4b, Spdye4c, Specc1, Specc1l, Spef1, Spef1l, Spef2, Speg, Spesp1, Spg21, Spg7, Sphk1, Sphk2, Sphkap, Spice1, Spidr, Spin1, Spin4, Spindoc, Spink2, Spint1, Spint2, Spire1,
Spmap2l, Spmip7, Spmip8, Spns1, Spns2, Spo11, Spock1, Spon2, Spop, Spopl, Spout1, Spp1, Spp2, Sppl2a, Sppl2c, Sppl3, Spr, Spred1, Spred2, Spred3, Spring1, Sprn, Sprtn, Spry1, Spry4,
Spryd3, Spryd4, Spsb1, Spsb4, Spta1, Sptan1, Sptb, Sptbn1, Sptbn4, Sptlc1, Sptlc2, Sptssb, Spty2d1, Spx, Sqle, Sqor, Sqstm1, Sra1, Srbd1, Src, Srcap, Srcin1, Srd5a1, Srd5a2, Srd5a3,
Srebf1, Srek1ip1, Srfbp1, Srgap1, Srgap2, Srgap3, Srgn, Sri, Srl, Srms, Srp14, Srp19, Srp68, Srp72, Srp9, Srpk2, Srpk3, Srpra, Srprb, Srpx, Srr, Srrd, Srrm1, Srrm2, Srrm3,
Srrm4, Srrt, Srsf10, Srsf11, Srsf2, Srsf4, Srsf5, Srsf6, Srsf7, Srsf9, Srxn1, Ss18, Ss18l2, Ssb, Ssbp1, Ssbp2, Ssbp3, Ssc4d, Ssc5d, Ssh1, Ssh2, Ssh3, Ssmem1, Ssna1, Sspo,
Ssr1, Ssr2, Ssr3, Ssrp1, Sstr2, Sstr3, Sstr4, Ssx2ip, St13, St14, St3gal2, St3gal3, St3gal4, St3gal5, St3gal6, St6gal1, St6galnac2, St6galnac3, St6galnac4, St6galnac5, St6galnac6, St7, St7l, St8sia1, St8sia2,
St8sia3, St8sia4, St8sia5, St8sia6, Stab1, Stab2, Stac, Stac2, Stag1, Stag2, Stag3, Stam, Stam2, Stambp, Stambpl1, Stard10, Stard13, Stard3nl, Stard4, Stard6, Stard7, Stard8, Stard9, Stat3, Stat5a,
Stat5b, Stat6, Stau1, Stau2, Stbd1, Stc2, Steap1, Steap2, Steap3, Steap4, Stil, Stim1, Stim2, Stimate, Stip1, Stk10, Stk11, Stk11ip, Stk16, Stk24, Stk25, Stk26, Stk31, Stk32a, Stk32b,
Stk32c, Stk33, Stk36, Stk39, Stk4, Stkld1, Stmn1, Stmn2, Stmn4, Stn1, Stom, Stoml2, Ston1, Ston2, Stox1, Stox2, Stpg1, Stpg2, Stpg3, Stpg4, Stra6, Stra6l, Stra8, Strada, Stradb,
Strbp, Strc, Strip2, Strn3, Strn4, Stt3a, Stum, Stx11, Stx12, Stx16, Stx17, Stx18, Stx1a, Stx1b, Stx2, Stx3, Stx4a, Stx5a, Stx6, Stx7, Stx8, Stxbp1, Stxbp2, Stxbp3, Stxbp4,
Stxbp5, Stxbp5l, Stxbp6, Styk1, Styx, Styxl1, Sub1, Sucla2, Suclg1, Suco, Suds3, Sufu, Sugct, Sugp1, Sugp2, Sugt1, Sulf1, Sulf2, Sult2a4, Sult2b1, Sult4a1, Sult5a1, Sult6b1, Sumf1, Sumf2,
Sumo2, Sumo3, Sun1, Sun2, Sun3, Suox, Supt16, Supt20, Supt3, Supt5, Supt7l, Surf1, Surf2, Surf4, Surf6, Susd1, Susd2, Susd3, Susd4, Susd5, Susd6, Suv39h1, Suv39h2, Suz12, Sv2a,
Sv2b, Svep1, Svil, Svip, Svop, Swi5, Swsap1, Swt1, Sybu, Syce1, Syce1l, Syce2, Syce3, Sycn, Sycp2, Sycp2l, Syde1, Syde2, Syk, Sympk, Syn1, Syn2, Syn3, Syna, Syncrip,
Syndig1, Syne1, Syne2, Syne3, Syne4, Syngap1, Syngr1, Syngr3, Syngr4, Synj1, Synj2, Synpo, Synpo2, Synpr, Synrg, Syp, Sypl1, Sypl2, Sys1, Syt1, Syt11, Syt12, Syt14, Syt15, Syt16,
Syt17, Syt2, Syt3, Syt4, Syt6, Syt7, Syt8, Syt9, Sytl1, Szt2, T, Tab1, Tab2, Tab3, Tac1, Tac4, Tacc2, Tacc3, Taco1, Tacr1, Tacr2, Tacr3, Tacstd2, Tada1, Tada2a,
Tada2b, Taf10, Taf13, Taf1a, Taf1b, Taf1c, Taf1d, Taf4, Taf4b, Taf5, Taf5l, Taf6, Taf6l, Taf7, Taf7l, Taf7l2, Taf9b, Tafa3, Tafa4, Tafa5, Tagap, Tagap1, Tagln, Tagln2, Tagln3,
Tal1, Tal2, Taldo1, Tamalin, Tamm41, Tanc1, Tanc2, Tango6, Tank, Taok1, Taok2, Taok3, Tapt1, Tarbp1, Tarbp2, Tars2, Tars3, Tas1r1, Tasor, Tatdn1, Tatdn2, Tatdn3, Tax1bp1, Taz, Tbata,
Tbc1d1, Tbc1d10a, Tbc1d10b, Tbc1d12, Tbc1d13, Tbc1d14, Tbc1d16, Tbc1d17, Tbc1d19, Tbc1d20, Tbc1d22a, Tbc1d23, Tbc1d24, Tbc1d25, Tbc1d31, Tbc1d32, Tbc1d4, Tbc1d5, Tbc1d7, Tbc1d8, Tbc1d9, Tbc1d9b, Tbca, Tbcb, Tbccd1,
Tbcd, Tbce, Tbcel, Tbck, Tbk1, Tbkbp1, Tbl1xr1, Tbl2, Tbl3, Tbp, Tbpl1, Tbr1, Tbrg1, Tbrg4, Tbx15, Tbx2, Tbx20, Tbx21, Tbx3, Tbx4, Tbx5, Tbx6, Tbxa2r, Tbxas1, Tc2n,
Tcaf1, Tcaf2, Tcam1, Tcea1, Tcea2, Tcea3, Tceal1, Tceal3, Tceal6, Tceal9, Tceanc, Tcerg1, Tcerg1l, Tcf12, Tcf15, Tcf23, Tcf24, Tcf25, Tcf3, Tcf4, Tcf7l1, Tcf7l2, Tcfl5, Tchp, Tcirg1,
Tcl1, Tcn2, Tcof1, Tcp11, Tcp11l1, Tcp11l2, Tcta, Tcte2, Tctn1, Tctn3, Tdg, Tdh, Tdp1, Tdp2, Tdrd1, Tdrd12, Tdrd3, Tdrd5, Tdrd6, Tdrd7, Tdrd9, Tdrp, Tead2, Tec, Tecpr1,
Tecr, Tectb, Tedc2, Teddm2, Tefm, Tekt1, Tekt2, Tekt3, Telo2, Ten1, Tenm1, Tenm2, Tenm3, Tenm4, Tent2, Tent4a, Tent4b, Tent5a, Tent5b, Tent5d, Tepsin, Terb2, Terf2, Tert, Tesc,
Tesk1, Tesk2, Tesmin, Tet1, Tet2, Tet3, Tex101, Tex11, Tex12, Tex14, Tex15, Tex19.1, Tex2, Tex26, Tex264, Tex29, Tex30, Tex35, Tex44, Tex46, Tex52, Tex9, Tfam, Tfap2b, Tfap2c,
Tfap4, Tfb1m, Tfb2m, Tfcp2l1, Tfdp1, Tfdp2, Tfe3, Tfeb, Tff2, Tfip11, Tfpi, Tfpi2, Tfpt, Tfr2, Tfrc, Tgds, Tgfa, Tgfb1, Tgfb1i1, Tgfb2, Tgfb3, Tgfbi, Tgfbr1, Tgfbr2, Tgfbr3l,
Tgfbrap1, Tgif1, Tgif2, Tgm1, Tgm2, Tgm3, Tgm4, Tgm5, Tgm6, Th, Tha1, Thap1, Thap12, Thap3, Thap4, Thap7, Thbd, Thbs1, Thbs2, Thbs3, Thbs4, Them4, Them5, Them7, Themis2,
Thg1l, Thnsl1, Thnsl2, Thoc1, Thoc2l, Thoc3, Thoc6, Thoc7, Thop1, Thpo, Thra, Thrb, Thrsp, Thsd1, Thsd4, Thsd7a, Thsd7b, Thtpa, Thumpd1, Thumpd2, Thy1, Thyn1, Tia1, Tial1, Tiam1,
Tiam2, Tie1, Tifa, Tigar, Tigd2, Tigd3, Tigit, Timcc, Timeless, Timm10, Timm17a, Timm17b, Timm21, Timm22, Timm23, Timm44, Timm50, Timm8a1, Timm8a2, Timm9, Timmdc1, Timp2, Timp3, Timp4, Tiparp,
Tipin, Tiprl, Tirap, Tjp1, Tjp2, Tjp3, Tk1, Tk2, Tkt, Tktl1, Tktl2, Tlcd1, Tlcd2, Tlcd3a, Tlcd5, Tldc2, Tle1, Tle2, Tle3, Tle4, Tle5, Tle6, Tle7, Tlk1, Tlk2,
Tln1, Tln2, Tlr2, Tlr5, Tlr6, Tlx3, Tm2d1, Tm2d2, Tm2d3, Tm4sf1, Tm6sf1, Tm6sf2, Tm7sf2, Tm9sf1, Tm9sf2, Tm9sf3, Tm9sf4, Tm9sf5, Tma16, Tma7, Tmbim1, Tmbim4, Tmbim6, Tmc4, Tmc5,
Tmc6, Tmc7, Tmc8, Tmcc1, Tmcc2, Tmcc3, Tmco1, Tmco4, Tmed2, Tmed3, Tmed5, Tmed6, Tmed7, Tmed9, Tmeff1, Tmem101, Tmem106a, Tmem106b, Tmem107, Tmem108, Tmem109, Tmem115, Tmem116, Tmem117, Tmem120a,
Tmem120b, Tmem123, Tmem125, Tmem126a, Tmem126b, Tmem128, Tmem129, Tmem131, Tmem131l, Tmem132a, Tmem132b, Tmem132c, Tmem132d, Tmem132e, Tmem135, Tmem138, Tmem139, Tmem140, Tmem141, Tmem143, Tmem144, Tmem145, Tmem147, Tmem14a, Tmem14c,
Tmem150a, Tmem150c, Tmem151a, Tmem154, Tmem161a, Tmem161b, Tmem163, Tmem164, Tmem165, Tmem167, Tmem167b, Tmem168, Tmem169, Tmem170, Tmem170b, Tmem171, Tmem175, Tmem176b, Tmem177, Tmem178, Tmem178b, Tmem179, Tmem179b, Tmem182, Tmem183a,
Tmem184a, Tmem185a, Tmem185b, Tmem186, Tmem19, Tmem191, Tmem192, Tmem196, Tmem198, Tmem198b, Tmem200b, Tmem200c, Tmem201, Tmem203, Tmem204, Tmem205, Tmem208, Tmem209, Tmem214, Tmem215, Tmem216, Tmem217, Tmem218, Tmem219, Tmem220,
Tmem221, Tmem222, Tmem223, Tmem229b, Tmem230, Tmem232, Tmem235, Tmem237, Tmem239, Tmem240, Tmem242, Tmem243, Tmem245, Tmem247, Tmem248, Tmem25, Tmem253, Tmem255a, Tmem255b, Tmem256, Tmem258, Tmem259, Tmem26, Tmem260, Tmem263,
Tmem266, Tmem267, Tmem268, Tmem270, Tmem271rt, Tmem273, Tmem275, Tmem33, Tmem35b, Tmem37, Tmem38a, Tmem39a, Tmem40, Tmem41a, Tmem41b, Tmem42, Tmem43, Tmem44, Tmem45a, Tmem45b, Tmem50a, Tmem50b, Tmem51, Tmem52, Tmem53,
Tmem59l, Tmem60, Tmem62, Tmem63a, Tmem63b, Tmem63c, Tmem64, Tmem65, Tmem67, Tmem70, Tmem72, Tmem79, Tmem80, Tmem82, Tmem86b, Tmem87b, Tmem89, Tmem8b, Tmem9, Tmem91, Tmem94, Tmem97, Tmem98, Tmem9b, Tmf1,
Tmie, Tmod1, Tmod2, Tmod3, Tmod4, Tmpo, Tmprss12, Tmprss13, Tmprss2, Tmprss3, Tmprss4, Tmprss5, Tmsb10, Tmsb15b2, Tmsb15l, Tmsb4x, Tmt1a, Tmtc1, Tmtc2, Tmtc4, Tmub1, Tmub2, Tmx1, Tmx2, Tmx3,
Tmx4, Tnc, Tnfaip1, Tnfaip2, Tnfaip3, Tnfaip8, Tnfaip8l1, Tnfaip8l2, Tnfaip8l3, Tnfrsf10b, Tnfrsf11a, Tnfrsf11b, Tnfrsf12a, Tnfrsf13b, Tnfrsf18, Tnfrsf1a, Tnfrsf21, Tnfrsf22, Tnfrsf23, Tnfrsf25, Tnfrsf4, Tnfrsf8, Tnfsf10, Tnfsf11, Tnfsf12,
Tnfsf14, Tnfsf8, Tnfsf9, Tnfsfm13, Tnik, Tnip1, Tnip2, Tnk1, Tnk2, Tnks, Tnks2, Tnn, Tnnc2, Tnni1, Tnni2, Tnni3, Tnnt1, Tnnt3, Tnp1, Tnpo1, Tnpo3, Tnr, Tnrc18, Tnrc6b, Tnrc6c,
Tns1, Tns3, Tns4, Tob1, Toe1, Togaram2, Tollip, Tom1l1, Tom1l2, Tomm20l, Tomm40, Tomm5, Tomm6, Tomm7, Tomm70a, Top1, Top1mt, Top2a, Top2b, Top3a, Top3b, Top6bl, Topaz1, Topbp1, Topors,
Tor1a, Tor1aip1, Tor1aip2, Tor1b, Tor3a, Tor4a, Tox, Tox2, Tox3, Tox4, Tpbg, Tpbgl, Tpcn1, Tpcn2, Tpd52, Tpd52l1, Tpd52l2, Tpgs2, Tph1, Tph2, Tpi1, Tpk1, Tpm1, Tpm3, Tpmt,
Tpp2, Tppp, Tppp3, Tpr, Tpra1, Tprg1l, Tprn, Tpsab1, Tpst2, Tpt1, Tpx2, Tra2b, Trabd, Trabd2b, Tradd, Traf1, Traf2, Traf3, Traf3ip2, Traf3ip3, Traf4, Traf5, Traf6, Traf7, Trafd1,
Traip, Trak1, Trak2, Tram1, Tram2, Trank1, Trap1, Trap1a, Trappc1, Trappc10, Trappc11, Trappc12, Trappc13, Trappc14, Trappc2, Trappc2b, Trappc2l, Trappc3, Trappc4, Trappc6a, Trappc6b, Trappc8, Trappc9, Trbj2-5, Trbj2-7,
Trbv16, Trdmt1, Treh, Trem2, Trem3, Treml6, Trex1, Trex2, Trf, Trgv3, Trh, Trhde, Triap1, Trib1, Trib2, Trim11, Trim13, Trim14, Trim16, Trim17, Trim2, Trim21, Trim23, Trim24, Trim25,
Trim27, Trim28, Trim29, Trim3, Trim32, Trim36, Trim44, Trim46, Trim47, Trim50, Trim56, Trim59, Trim6, Trim63, Trim66, Trim67, Trim7, Trim71, Trim75, Trim9, Trio, Triobp, Trip11, Trip12, Trip13,
Trip4, Trip6, Triqk, Trir, Trit1, Trmo, Trmt1, Trmt10b, Trmt10c, Trmt11, Trmt112, Trmt13, Trmt1l, Trmt2b, Trmt44, Trmt5, Trmt6, Trmt61a, Trmt9b, Trmu, Trnau1ap, Trnp1, Trnt1, Tro, Troap,
Trp53, Trp53bp1, Trp53bp2, Trp53i13, Trp53inp1, Trp53inp2, Trp53rka, Trp53rkb, Trp73, Trpa1, Trpc1, Trpc2, Trpc3, Trpc4, Trpc4ap, Trpc5, Trpc6, Trpc7, Trpd52l3, Trpm1, Trpm2, Trpm3, Trpm4, Trpm5, Trpm6,
Trpm7, Trpm8, Trps1, Trpv2, Trpv4, Trpv5, Trpv6, Trrap, Trub1, Trub2, Tsacc, Tsc1, Tsc2, Tsc22d1, Tsc22d2, Tsc22d3, Tsc22d4, Tsen15, Tsen2, Tsen34, Tsen54, Tsfm, Tsg101, Tsga10, Tsga10ip,
Tshr, Tshz1, Tshz2, Tsku, Tslp, Tsn, Tsnax, Tsnaxip1, Tspan1, Tspan11, Tspan12, Tspan13, Tspan14, Tspan15, Tspan17, Tspan18, Tspan2, Tspan3, Tspan33, Tspan4, Tspan5, Tspan6, Tspan9, Tspear, Tspo,
Tspo2, Tspyl1, Tsr1, Tst, Tstd1, Tstd2, Tstd3, Ttbk2, Ttc1, Ttc12, Ttc13, Ttc14, Ttc16, Ttc17, Ttc19, Ttc21a, Ttc22, Ttc23l, Ttc24, Ttc28, Ttc29, Ttc33, Ttc34, Ttc38, Ttc39a,
Ttc39b, Ttc39c, Ttc39d, Ttc4, Ttc7, Ttc7b, Ttc8, Ttc9, Ttc9b, Ttc9c, Ttf1, Ttf2, Tti1, Ttk, Ttll1, Ttll10, Ttll11, Ttll12, Ttll13, Ttll3, Ttll4, Ttll5, Ttll6, Ttll7, Ttll9,
Ttn, Ttpa, Ttpal, Ttyh1, Ttyh3, Tub, Tuba1c, Tuba3a, Tuba4a, Tuba8, Tubb1, Tubb2b, Tubb3, Tubb4b, Tubd1, Tube1, Tubgcp2, Tubgcp3, Tubgcp4, Tubgcp6, Tuft1, Tulp2, Tulp3, Tulp4, Tunar,
Tusc1, Tusc2, Tusc3, Tut1, Tut4, Tvp23a, Tvp23b, Twf2, Twist1, Twsg1, Txlnb, Txlng, Txn1, Txn2, Txndc11, Txndc12, Txndc15, Txndc16, Txndc17, Txndc5, Txndc9, Txnip, Txnl4a, Txnl4b, Txnrd1,
Tyms, Tyro3, Tyrobp, Tysnd1, Tyw1, Tyw3, Tyw5, Tzmp1, U2af1, U2af2, U2surp, U90926, Uaca, Uap1, Uap1l1, Uba1, Uba2, Uba3, Uba5, Uba7, Ubac1, Ubac2, Ubald1, Ubald2, Ubap1,
Ubap2, Ubap2l, Ubash3a, Ubash3b, Ubb, Ubc, Ube2a, Ube2c, Ube2d1, Ube2d2a, Ube2d2b, Ube2d3, Ube2e1, Ube2e2, Ube2e3, Ube2f, Ube2fb, Ube2g1, Ube2h, Ube2i, Ube2j1, Ube2j2, Ube2k, Ube2l6, Ube2m,
Ube2o, Ube2q1, Ube2q2, Ube2ql1, Ube2r2, Ube2s, Ube2t, Ube2u, Ube2v1, Ube2v2, Ube2w, Ube2z, Ube3b, Ube3c, Ube4a, Ube4b, Ubfd1, Ubiad1, Ubl3, Ubl4a, Ubl5, Ubl7, Ublcp1, Ubn1, Ubn2,
Ubp1, Ubqln1, Ubqln2, Ubqln4, Ubr1, Ubr2, Ubr3, Ubr4, Ubr7, Ubtd2, Ubxn1, Ubxn10, Ubxn11, Ubxn2a, Ubxn2b, Ubxn6, Ubxn8, Uchl1, Uchl3, Uchl5, Uck1, Uck2, Ucp1, Ucp2, Uevld,
Ufl1, Ufsp1, Ufsp2, Ugcg, Ugdh, Uggt1, Uggt2, Ugp2, Ugt1a5, Ugt1a6a, Ugt1a8, Ugt8a, Uhmk1, Uhrf1, Uhrf2, Ulbp1, Ulbp3, Ulk1, Ulk2, Ulk3, Ulk4, Unc119b, Unc13a, Unc13b, Unc13c,
Unc13d, Unc45a, Unc45b, Unc50, Unc5a, Unc5c, Unc5cl, Unc5d, Unc79, Unc93b1, Ung, Unk, Unkl, Upb1, Upf1, Upf2, Upf3b, Upk1b, Upk3a, Upk3bl, Upp1, Upp2, Uqcc1, Uqcc2, Uqcc5,
Uqcc6, Uqcr10, Uqcr11, Uqcrc1, Uqcrh, Uqcrq, Urb1, Urb2, Urgcp, Uri1, Urm1, Urod, Uros, Usb1, Use1, Usf2, Usf3, Ush1c, Ushbp1, Uso1, Usp1, Usp10, Usp11, Usp12, Usp13,
Usp15, Usp16, Usp18, Usp19, Usp2, Usp20, Usp21, Usp24, Usp28, Usp29, Usp3, Usp30, Usp31, Usp32, Usp33, Usp34, Usp35, Usp36, Usp39, Usp4, Usp40, Usp42, Usp43, Usp45, Usp46,
Usp47, Usp48, Usp49, Usp5, Usp50, Usp51, Usp53, Usp6nl, Usp8, Usp9x, Uspl1, Ust, Utf1, Utp11, Utp14b, Utp23, Utp25, Utp3, Utp4, Utp6, Uvrag, Uvssa, Uxs1, Uxt, Vac14,
Vamp1, Vamp2, Vamp4, Vamp5, Vamp8, Vangl1, Vangl2, Vapa, Vapb, Vash1, Vash2, Vasp, Vat1l, Vav1, Vav2, Vax1, Vcan, Vcf1, Vcf2, Vcl, Vcp, Vcpkmt, Vdac1, Vdac2, Vdac3,
Vdr, Vegfb, Vegfc, Veph1, Vezt, Vgll2, Vgll3, Vgll4, Vhl, Vil1, Vill, Vip, Vipas39, Vipr1, Vipr2, Vkorc1, Vma12, Vma21, Vma22, Vmac, Vmn1r4, Vmn2r69, Vmp1, Vopp1, Vpreb1a,
Vps11, Vps13a, Vps13b, Vps13c, Vps13d, Vps16, Vps25, Vps26a, Vps26b, Vps28, Vps29, Vps33a, Vps33b, Vps35l, Vps36, Vps37a, Vps37d, Vps41, Vps45, Vps4a, Vps50, Vps51, Vps53, Vps54, Vps72,
Vps8, Vps9d1, Vrk1, Vrk2, Vrk3, Vrtn, Vsig10, Vsir, Vsnl1, Vstm2a, Vstm2b, Vstm4, Vstm5, Vsx2, Vta1, Vtcn1, Vti1a, Vwa2, Vwa3a, Vwa3b, Vwa5b1, Vwa5b2, Vwa8, Vwc2, Vwc2l,
Vwf, Wac, Wap, Wars1, Wars2, Wasf1, Wasf2, Washc1, Washc3, Washc4, Washc5, Wbp1, Wbp11, Wbp1l, Wbp2, Wbp2nl, Wbp4, Wdcp, Wdfy1, Wdfy2, Wdfy3, Wdfy4, Wdhd1, Wdpcp, Wdr1,
Wdr11, Wdr12, Wdr13, Wdr17, Wdr18, Wdr19, Wdr24, Wdr25, Wdr26, Wdr3, Wdr31, Wdr35, Wdr36, Wdr37, Wdr38, Wdr4, Wdr41, Wdr43, Wdr45, Wdr45b, Wdr47, Wdr48, Wdr5, Wdr53, Wdr54,
Wdr55, Wdr59, Wdr5b, Wdr6, Wdr62, Wdr7, Wdr70, Wdr72, Wdr73, Wdr75, Wdr76, Wdr81, Wdr83, Wdr83os, Wdr86, Wdr89, Wdr90, Wdr91, Wdr93, Wdr95, Wdsub1, Wdtc1, Wee1, Wfdc10, Wfdc11,
Wfdc12, Wfdc13, Wfdc15a, Wfdc16, Wfdc2, Wfdc21, Wfdc3, Wfdc6b, Wfikkn2, Wfs1, Whamm, Whrn, Wif1, Wipf1, Wipf2, Wipf3, Wipi2, Wiz, Wls, Wnk2, Wnk4, Wnt10b, Wnt11, Wnt16, Wnt2,
Wnt2b, Wnt3, Wnt4, Wnt5a, Wnt5b, Wnt6, Wnt7a, Wnt7b, Wnt9a, Wrap53, Wrap73, Wrn, Wsb2, Wscd1, Wscd2, Wtap, Wtip, Wwc1, Wwc2, Wwox, Wwp1, Wwp2, Wwtr1, Xab2, Xaf1,
Xbp1, Xkr4, Xkr5, Xkr6, Xkr7, Xkr8, Xkrx, Xndc1, Xntrpc, Xpa, Xpc, Xpnpep1, Xpnpep3, Xpo4, Xpo5, Xpo6, Xpo7, Xpot, Xpr1, Xrcc1, Xrcc2, Xrcc3, Xrcc4, Xrcc5, Xrn1,
Xrra1, Xtbd1, Xxylt1, Xylb, Xylt1, Xylt2, Yae1d1, Yaf2, Yap1, Ybey, Ybx1, Ybx3, Ydjc, Yes1, Yif1a, Yif1b, Yipf1, Yipf2, Yipf4, Yipf5, Yipf6, Yjefn3, Yju2, Yju2b, Ykt6,
Ylpm1, Yme1l1, Yod1, Ypel1, Ypel3, Ypel4, Ypel5, Yrdc, Ythdc1, Ythdf1, Ythdf2, Ywhab, Ywhae, Ywhah, Ywhaq, Ywhaz, Yy1, Yy2, Zap70, Zar1, Zbbx, Zbed4, Zbed6, Zbtb1, Zbtb10,
Zbtb11, Zbtb14, Zbtb16, Zbtb17, Zbtb18, Zbtb2, Zbtb20, Zbtb21, Zbtb24, Zbtb25, Zbtb26, Zbtb3, Zbtb32, Zbtb33, Zbtb34, Zbtb38, Zbtb39, Zbtb4, Zbtb40, Zbtb41, Zbtb42, Zbtb44, Zbtb45, Zbtb46, Zbtb47,
Zbtb49, Zbtb5, Zbtb6, Zbtb7a, Zbtb7b, Zbtb7c, Zbtb9, Zc2hc1a, Zc2hc1c, Zc3h10, Zc3h12a, Zc3h12b, Zc3h12c, Zc3h12d, Zc3h13, Zc3h14, Zc3h15, Zc3h18, Zc3h3, Zc3h6, Zc3h7a, Zc3h8, Zc3hav1, Zc3hav1l, Zc3hc1,
Zcchc10, Zcchc14, Zcchc17, Zcchc18, Zcchc2, Zcchc24, Zcchc3, Zcchc4, Zcchc7, Zcchc8, Zcrb1, Zcwpw1, Zdbf2, Zdhhc1, Zdhhc12, Zdhhc13, Zdhhc14, Zdhhc16, Zdhhc17, Zdhhc18, Zdhhc19, Zdhhc2, Zdhhc20, Zdhhc21, Zdhhc23,
Zdhhc24, Zdhhc25, Zdhhc3, Zdhhc4, Zdhhc5, Zdhhc6, Zdhhc7, Zdhhc9, Zeb1, Zeb2, Zer1, Zfand1, Zfand2a, Zfand3, Zfand4, Zfand5, Zfas1, Zfat, Zfc3h1, Zfhx2, Zfhx3, Zfhx4, Zfp1003, Zfp1006, Zfp1008,
Zfp101, Zfp105, Zfp106, Zfp109, Zfp11, Zfp110, Zfp111, Zfp112, Zfp113, Zfp114, Zfp119a, Zfp12, Zfp120, Zfp128, Zfp141, Zfp142, Zfp143, Zfp146, Zfp148, Zfp169, Zfp174, Zfp182, Zfp184, Zfp185, Zfp189,
Zfp202, Zfp213, Zfp217, Zfp219, Zfp229, Zfp235, Zfp236, Zfp24, Zfp248, Zfp251, Zfp26, Zfp260, Zfp263, Zfp266, Zfp275, Zfp276, Zfp277, Zfp28, Zfp280c, Zfp280d, Zfp281, Zfp282, Zfp286, Zfp287, Zfp292,
Zfp296, Zfp30, Zfp316, Zfp318, Zfp319, Zfp324, Zfp326, Zfp334, Zfp335, Zfp341, Zfp346, Zfp35, Zfp354a, Zfp354b, Zfp354c, Zfp36, Zfp365, Zfp367, Zfp369, Zfp36l2, Zfp382, Zfp383, Zfp384, Zfp385b, Zfp385c,
Zfp39, Zfp395, Zfp398, Zfp40, Zfp407, Zfp408, Zfp41, Zfp410, Zfp414, Zfp420, Zfp422, Zfp423, Zfp426, Zfp428, Zfp438, Zfp442, Zfp446, Zfp449, Zfp458, Zfp46, Zfp462, Zfp467, Zfp473, Zfp488, Zfp503,
Zfp507, Zfp51, Zfp511, Zfp512, Zfp512b, Zfp513, Zfp516, Zfp518b, Zfp524, Zfp526, Zfp532, Zfp536, Zfp551, Zfp553, Zfp558, Zfp560, Zfp563, Zfp566, Zfp574, Zfp575, Zfp579, Zfp58, Zfp583, Zfp592, Zfp593,
Zfp593os, Zfp595, Zfp597, Zfp598, Zfp599, Zfp60, Zfp605, Zfp606, Zfp607b, Zfp608, Zfp609, Zfp61, Zfp612, Zfp617, Zfp619, Zfp62, Zfp622, Zfp623, Zfp637, Zfp638, Zfp639, Zfp64, Zfp641, Zfp644, Zfp646,
Zfp65, Zfp652, Zfp661, Zfp663, Zfp664, Zfp667, Zfp668, Zfp672, Zfp677, Zfp68, Zfp683, Zfp687, Zfp688, Zfp689, Zfp69, Zfp691, Zfp692, Zfp696, Zfp697, Zfp7, Zfp703, Zfp704, Zfp706, Zfp707, Zfp709,
Zfp710, Zfp715, Zfp719, Zfp729b, Zfp738, Zfp74, Zfp740, Zfp746, Zfp748, Zfp750, Zfp760, Zfp763, Zfp768, Zfp770, Zfp771, Zfp777, Zfp784, Zfp788, Zfp790, Zfp791, Zfp799, Zfp800, Zfp804a, Zfp804b, Zfp808,
Zfp810, Zfp819, Zfp82, Zfp820, Zfp821, Zfp827, Zfp830, Zfp839, Zfp846, Zfp85, Zfp850, Zfp853, Zfp866, Zfp87, Zfp871, Zfp879, Zfp882, Zfp9, Zfp90, Zfp91, Zfp92, Zfp93, Zfp937, Zfp938, Zfp94,
Zfp940, Zfp942, Zfp945, Zfp946, Zfp948, Zfp949, Zfp950, Zfp953, Zfp954, Zfp956, Zfp959, Zfp961, Zfp971, Zfp975, Zfp976, Zfp977, Zfp982, Zfp994, Zfp995, Zfpl1, Zfpm1, Zfr, Zfr2, Zfx, Zfyve16,
Zfyve19, Zfyve21, Zfyve26, Zfyve27, Zfyve28, Zfyve9, Zg16, Zglp1, Zgrf1, Zhx1, Zhx2, Zhx3, Zic1, Zic4, Zic5, Zik1, Zim1, Zkscan1, Zkscan16, Zkscan17, Zkscan2, Zkscan3, Zkscan5, Zkscan6, Zkscan8,
Zmat2, Zmat3, Zmat4, Zmat5, Zmiz1, Zmiz2, Zmym1, Zmym2, Zmym4, Zmym6, Zmynd11, Zmynd12, Zmynd19, Zmynd8, Znfx1, Zng1, Znhit1, Znhit3, Znhit6, Znrd2, Znrf1, Znrf2, Znrf3, Zp1, Zp2,
Zp3, Zpbp2, Zranb1, Zranb3, Zrsr2, Zscan10, Zscan12, Zscan2, Zscan20, Zscan21, Zscan22, Zscan25, Zscan26, Zswim1, Zswim2, Zswim4, Zswim5, Zswim6, Zswim7, Zswim8, Zswim9, Zup1, Zw10, Zwilch, Zwint,
Zxdc, Zyg11a, Zyx, Zzef1, Zzz3
